# TFAP2B (transcription factor AP-2 beta)

Organism: Homo sapiens
Source: ChEA3 tissue library, prostate
Content: genes co-expressed with the factor in samples of this tissue

Co-expressed genes (299):
ST18, LBP, HP, F9, CRP, ALDOB, RP11-16E18.1, TF, CPB2, AHSG, FGG, APCS, ITIH1, RBP4, VTN, FGB, CREB3L3, FGA, TM4SF4, FGL1, F2, APOH, ITIH3, C9, SLC26A7,
CDH17, SCRT1, GC, PGGHG, BPIFA4P, TAT, APOC3, PCK1, C8A, SERPINA1, HAL, ITIH2, BAAT, RP4-608O15.3, IGFBP1, APOA2, ACTL6B, PLG, AFM, ADGRG2, SI, KNG1, FABP1, SERPINC1, C3P1,
FABP7, SLC22A7, ITIH4, SNAP25, HPX, AMBP, SLC25A47, HILPDA, APOA4, APOB, SCRT2, ANGPTL8, CFHR2, ZNF623, APOC4-APOC2, CPLX2, SDS, GYS2, PAH, RP11-404G16.2, CYP3A4, APOC2, HAO1, SLC2A2, APOA5,
CNTFR, MUC16, CYP2C8, OTC, STAC2, PROC, SLCO1B1, RP11-771F20.1, CCDC74B, CYP8B1, NRBP2, RP11-690G19.4, C4BPA, RP11-5A11.1, ARHGAP39, WDR97, PKHD1, RP11-5A11.2, UNC13A, SYBU, SERPINA6, FOXJ1, UGT1A3, G6PC1, RUNDC3A,
RP11-191H23.1, SLCO5A1, ASGR2, TPD52, MROH1, SCGB1D1, BPIFB2, KIFC2, OTUD6B, IGHV3-22, AADAC, ABCB4, ARG1, CFHR5, CCDC74A, ORM2, GDAP1, MTSS1, LPA, SCGB1D2, HPD, TMEM179, PRKCG, GFUS, C8B,
TRAM1, CTNNA2, E2F5, AZIN1, SGK2, AGXT, SLC28A1, DSCAM, TFR2, EMC2, AGT, PRAP1, PPP1R16A, PRODH2, AR, KCNH6, FYTTD1P1, SAA4, MAT1A, LRRCC1, INS-IGF2, SERPINA11, SERPINA4, CPS1, C4B,
SEZ6, ATP6V1C1, LPL, HRG, SERPINF2, PALM2AKAP2, GAPDHP38, CH507-152C13.3, ASIC3, MTCL3, DNAI1, PDIA2, LRRC14, MBL2, TTR, TM4SF5, OPLAH, RNF139, RP4-799G3.2, PRLR, ADCK5, NRBF2P1, HSF1, CFC1, VGF,
BSN, SLC17A4, AKR1C4, RIMS2, ZC3H3, GCGR, USH1C, STAU2, CTNND2, MOGAT2, CP, VLDLR, KIAA0319, FOXA3, CCDC102B, DPYSL5, RIMBP2, CPSF1, MRPS28, FOXN4, KRT8P43, F11, CADPS, BMP10, TATDN1,
ZNF707, ABCC8, SLC43A3, SCRIB, C6, PROX1, NR1H4, CRYAA, USP51, C4A, ABCB11, SLFN13, GMPR, RECQL4, XKR7, C3, CA9, RNF19A, CXCL9, LRRC31, EBAG9, SOCS2P1, SLC30A10, ST6GAL1, SORL1,
APOE, IL17RB, NDUFB9, CEP44, ODAD1, SYCP2, PAQR4, RAPGEF5, RP11-115P21.1, NID1, A1CF, SLC25A32, TNIK, ACAA2, PPP1R1A, MGAT3, LHFPL4, RTP3, CRYAB, ATP1A3, KRTAP3-3, MAGEH1, MMP11, TIGD5, POLR2K,
CFHR1, NOS1AP, ASRGL1, SCGB2A1, FAM234B, SHARPIN, CHST9, NXPH4, RBIS, OGDHL, PPARGC1A, FTCD, ZFTRAF1, HNF4A, GLYATL1P2, MDK, ASGR1, PUDPP1, HNF4G, INSM2, FAM110B, CYP4A11, PLIN2, ACSBG1, PLEKHG4B,
CACNA1G, MAPT, NRCAM, VPS28, COL4A1, SLC13A5, CYP4B1, BAIAP2L1, PPFIA4, ATF5, DNAH2, PUF60, LRTM2, TMEM65, TONSL, ADM, RLN3, LLGL2, SCG3, VEGFA, UNC79, TMEM63C, CHAT, NAPB
